Destructive Arthritis
Homo sapiens, Enrichr library DisGeNET

Set type: genes associated with a disease
Resource: https://www.disgenet.org

Genes (19):
- AHSA1 (activator of HSP90 ATPase activity 1)
- AIMP2 (aminoacyl tRNA synthetase complex interacting multifunctional protein 2)
- CRK (CRK proto-oncogene, adaptor protein)
- GRAP2 (GRB2 related adaptor protein 2)
- IL17A (interleukin 17A)
- IL1A (interleukin 1 alpha)
- IL1B (interleukin 1 beta)
- IL32 (interleukin 32)
- ITGA2 (integrin subunit alpha 2)
- JUN (Jun proto-oncogene, AP-1 transcription factor subunit)
- MAPK1 (mitogen-activated protein kinase 1)
- MAPK14 (mitogen-activated protein kinase 14)
- NOD2 (nucleotide binding oligomerization domain containing 2)
- PIK3CG (phosphatidylinositol-4,5-bisphosphate 3-kinase catalytic subunit gamma)
- POLDIP2 (DNA polymerase delta interacting protein 2)
- RNF19A (ring finger protein 19A, RBR E3 ubiquitin protein ligase)
- TIMP1 (TIMP metallopeptidase inhibitor 1)
- TLR2 (toll like receptor 2)
- TNF (tumor necrosis factor)
